# dermatan sulfate biosynthesis

Organism: Homo sapiens
Source: HumanCyc, ConsensusPathDB

Genes (17):
CHSY1 CHST15 XYLT1 UST DSE CHSY3 B4GALT7 B3GAT2 CHST14 CHPF2 XYLT2 B3GALT6 CHPF CSGALNACT1 B3GAT1 B3GAT3 CSGALNACT2
